Congenital euryblepharon
Homo sapiens, DisGeNET, all sources

UMLS: C1303001
Class: Congenital Abnormality

Score 0.1 to 0.3 (9):
- ACTB (actin beta)
- ACTG1 (actin gamma 1)
- CDH1 (cadherin 1)
- CTNND1 (catenin delta 1)
- DLX4 (distal-less homeobox 4)
- DVL1 (dishevelled segment polarity protein 1)
- DVL3 (dishevelled segment polarity protein 3)
- FZD2 (frizzled class receptor 2)
- WNT5A (Wnt family member 5A)
